Compound: PERIFOSINE
Species: Homo sapiens
Database: DGIdb

Targets (5):
- AKT1 (AKT serine/threonine kinase 1): inhibitor; MyCancerGenomeClinicalTrial, TALC, TdgClinicalTrial
- AKT2 (AKT serine/threonine kinase 2): TdgClinicalTrial
- AKT3 (AKT serine/threonine kinase 3): TdgClinicalTrial
- PIK3CA (phosphatidylinositol-4,5-bisphosphate 3-kinase catalytic subunit alpha): CIViC, JAX-CKB
- PIK3CG (phosphatidylinositol-4,5-bisphosphate 3-kinase catalytic subunit gamma): TTD
